Compounds and their targets, DGIdb
Organism: Homo sapiens
Each line gives the genes, then the name.

FZD4 (modulator; GuideToPharmacology) -> FZM1
FZD4 (modulator; GuideToPharmacology) -> FZM1.8
FZD6 (agonist; GuideToPharmacology) -> SAG1.3
FZD6 (agonist; GuideToPharmacology) -> WNT-4
FZD6 (agonist; GuideToPharmacology) -> WNT-3A
FZD6 (agonist; GuideToPharmacology) -> WNT-5A
FZD7 (inhibitor; GuideToPharmacology) -> FZ7-21
FZD7 (inhibitor; GuideToPharmacology) -> F7H
FZD7 (inhibitor; GuideToPharmacology) -> SRI37892
FZD8 (inhibitor; ChEMBL) -> IPAFRICEPT
G6PD (FDA) -> PEG-3350
G6PD (FDA) -> ARTICAINE
G6PD (FDA) -> SODIUM SULFATE ANHYDROUS
G6PD (FDA, PharmGKB) -> SODIUM ASCORBATE
G6PD (FDA, PharmGKB) -> PEGLOTICASE
G6PD (FDA, PharmGKB); CYP3A4 (PharmGKB) -> SULFADIAZINE
G6PD (NCI) -> CO-TRIMOXAZOLE
G6PD (NCI) -> CAROTENE
G6PD (NCI) -> ETHYLNITROSOUREA
G6PD (PharmGKB) -> Ascorbic acid (vitamin C), plain
G6PD (PharmGKB) -> toluidine blue
G6PD (PharmGKB) -> SITAMAQUINE
G6PD (PharmGKB) -> SULFANILAMIDE
G6PD (PharmGKB) -> lidocaine / prilocaine
G6PD (PharmGKB) -> bisoprolol fumarate / perindopril arginine
G6PD (PharmGKB) -> Vitamin B-complex with vitamin C
G6PD (PharmGKB) -> PAMAQUINE
G6PD (PharmGKB) -> METABUTETHAMINE
G6PD (PharmGKB) -> CARBASALATE CALCIUM
G6PD (PharmGKB) -> DRUGSATFDA.NDA:021717
G6PD (PharmGKB) -> PHENAZOPYRIDINE
G6PD (PharmGKB) -> Quinolone Antibacterials
G6PD (PharmGKB) -> Ascorbic acid (vitamin C), combinations
G6PD (PharmGKB) -> erythromycin ethylsuccinate / sulfisoxazole acetyl
G6PD (PharmGKB) -> SODIUM NITRATE
G6PD (PharmGKB) -> SULFACETAMIDE
G6PD (PharmGKB); CYB5R3 (PharmGKB) -> ARTICAINE / EPINEPHRINE
G6PD (PharmGKB); NR1I2 (PharmGKB); NAT2 (PharmGKB) -> SULFAMETHAZINE
G6PD (PharmGKB); TP53 (DTC); NFE2L2 (DTC) -> FURAZOLIDONE
GAA (DTC) -> TERAZOSIN HYDROCHLORIDE HYDRATE
